Organism: Homo sapiens
Source: Enrichr library Orphanet Augmented 2021
Set type: genes associated with a disease
Resource: http://www.orphadata.org/

Genes (101):
- KCNA2 (potassium voltage-gated channel subfamily A member 2)
- ST8SIA1 (ST8 alpha-N-acetyl-neuraminide alpha-2,8-sialyltransferase 1)
- MLC1 (modulator of VRAC current 1)
- MT3 (metallothionein 3)
- DGKG (diacylglycerol kinase gamma)
- GPR37L1 (G protein-coupled receptor 37 like 1)
- CPNE6 (copine 6)
- TCEAL6 (transcription elongation factor A like 6)
- MYT1L (myelin transcription factor 1 like)
- CMTM5 (CKLF like MARVEL transmembrane domain containing 5)
- SNTG1 (syntrophin gamma 1)
- DNM3 (dynamin 3)
- CACNA1E (calcium voltage-gated channel subunit alpha1 E)
- CDH20 (cadherin 20)
- CRB1 (crumbs cell polarity complex component 1)
- CACNA1A (calcium voltage-gated channel subunit alpha1 A)
- GPM6A (glycoprotein M6A)
- NTSR2 (neurotensin receptor 2)
- LGI1 (leucine rich glioma inactivated 1)
- ELAVL3 (ELAV like RNA binding protein 3)
- GABRG1 (gamma-aminobutyric acid type A receptor subunit gamma1)
- UNC13C (unc-13 homolog C)
- PHACTR1 (phosphatase and actin regulator 1)
- PMP2 (peripheral myelin protein 2)
- ARPP21 (cAMP regulated phosphoprotein 21)
- ST8SIA5 (ST8 alpha-N-acetyl-neuraminide alpha-2,8-sialyltransferase 5)
- PRKCB (protein kinase C beta)
- CNDP1 (carnosine dipeptidase 1)
- TTYH1 (tweety family member 1)
- ERMN (ermin)
- NEUROD6 (neuronal differentiation 6)
- C2orf80 (chromosome 2 open reading frame 80)
- MIR9-1HG (MIR9-1 host gene)
- KCNJ3 (potassium inwardly rectifying channel subfamily J member 3)
- KCNJ9 (potassium inwardly rectifying channel subfamily J member 9)
- GRM3 (glutamate metabotropic receptor 3)
- HEPN1 (hepatocellular carcinoma, down-regulated 1)
- HEPACAM (hepatic and glial cell adhesion molecule)
- P2RY12 (purinergic receptor P2Y12)
- OLIG2 (oligodendrocyte transcription factor 2)
- SEZ6 (seizure related 6 homolog)
- MTURN (maturin, neural progenitor differentiation regulator homolog)
- NTRK3 (neurotrophic receptor tyrosine kinase 3)
- OLIG1 (oligodendrocyte transcription factor 1)
- MOG (myelin oligodendrocyte glycoprotein)
- B3GAT2 (beta-1,3-glucuronyltransferase 2)
- SLC24A4 (solute carrier family 24 member 4)
- CACNG2 (calcium voltage-gated channel auxiliary subunit gamma 2)
- SV2B (synaptic vesicle glycoprotein 2B)
- TMEM235 (transmembrane protein 235)
- GPR12 (G protein-coupled receptor 12)
- SVOP (SV2 related protein)
- RPH3A (rabphilin 3A)
- SLC1A2 (solute carrier family 1 member 2)
- S100B (S100 calcium binding protein B)
- CACNG3 (calcium voltage-gated channel auxiliary subunit gamma 3)
- GABRA1 (gamma-aminobutyric acid type A receptor subunit alpha1)
- NCALD (neurocalcin delta)
- SLC24A2 (solute carrier family 24 member 2)
- OR2L13 (olfactory receptor family 2 subfamily L member 13)
- XKR4 (XK related 4)
- MMD2 (monocyte to macrophage differentiation associated 2)
- B3GAT1 (beta-1,3-glucuronyltransferase 1)
- ATP1B2 (ATPase Na+/K+ transporting subunit beta 2)
- ST18 (ST18 C2H2C-type zinc finger transcription factor)
- AMER2 (APC membrane recruitment protein 2)
- PRRG3 (proline rich and Gla domain 3)
- CACNB4 (calcium voltage-gated channel auxiliary subunit beta 4)
- SCN2B (sodium voltage-gated channel beta subunit 2)
- SEZ6L (seizure related 6 homolog like)
- RFX4 (regulatory factor X4)
- GFAP (glial fibrillary acidic protein)
- SEPTIN4 (septin 4)
- GNG7 (G protein subunit gamma 7)
- KCNJ10 (potassium inwardly rectifying channel subfamily J member 10)
- ZNF333 (zinc finger protein 333)
- ZEB2 (zinc finger E-box binding homeobox 2)
- P2RX7 (purinergic receptor P2X 7)
- RFTN2 (raftlin family member 2)
- SCN1A (sodium voltage-gated channel alpha subunit 1)
- DPP6 (dipeptidyl peptidase like 6)
- ELMO1 (engulfment and cell motility 1)
- C12orf76 (chromosome 12 open reading frame 76)
- GAS7 (growth arrest specific 7)
- MOBP (myelin associated oligodendrocyte basic protein)
- NEUROD2 (neuronal differentiation 2)
- ACSBG1 (acyl-CoA synthetase bubblegum family member 1)
- QTMAN (queuosine-tRNA mannosyltransferase)
- SCRG1 (stimulator of chondrogenesis 1)
- HTR5A (5-hydroxytryptamine receptor 5A)
- STMN4 (stathmin 4)
- OPALIN (oligodendrocytic myelin paranodal and inner loop protein)
- PCDH9 (protocadherin 9)
- FRRS1L (ferric chelate reductase 1 like)
- IPCEF1 (interaction protein for cytohesin exchange factors 1)
- PDE1B (phosphodiesterase 1B)
- ACSL6 (acyl-CoA synthetase long chain family member 6)
- SLITRK2 (SLIT and NTRK like family member 2)
- ANKS1B (ankyrin repeat and sterile alpha motif domain containing 1B)
- SLC39A12 (solute carrier family 39 member 12)
- TNR (tenascin R)

Gene list: Megalencephalic leukoencephalopathy with subcortical cysts ORPHA:2478
